Curated Gene Ontology annotations of one organism
Evidence codes: EXP inferred from experiment; IDA direct assay; IPI physical interaction; ISS sequence or structural similarity

identical protein binding (molecular function, GO:0042802)
- A612L (SET domain-containing protein): enables, IPI with UniProtKB:O41094 PMID:20937900

mRNA 5'-triphosphate monophosphatase activity (molecular function, GO:0140818)
- A449R (5'RNA triphosphatase A449R): enables, EXP PMID:11160672

thymidylate synthase (FAD) activity (molecular function, GO:0050797)
- A674R (Probable flavin-dependent thymidylate synthase): enables, ISS

type II site-specific deoxyribonuclease activity (molecular function, GO:0009036)
- CVIAIIR (Type II restriction enzyme CviAII): enables, EXP PMID:1437552

potassium ion transport (biological process, GO:0006813)
- A250R (Potassium channel protein kcv): involved in, IDA PMID:18045641

virion membrane (cellular component, GO:0055036)
- A407L (Minor capsid protein P9): located in, EXP PMID:30674888

Organism: Paramecium bursaria Chlorella virus 1
